Organism: Homo sapiens
Source: Orphanet rare diseases and associated genes

Associated genes (1):
- THRA: disease-causing germline mutation(s), PMID:25670821

Disease: Resistance to thyroid hormone due to a mutation in thyroid hormone receptor alpha
A rare thyroid hormone signaling disorder characterized by a reduced T4/T3 ratio and normal levels of thyroid-stimulating hormone. The clinical phenotype variably includes neurodevelopmental delay (motor and cognitive), chronic constipation, anemia, disproportionate short stature and delayed bone age, skin tags, decreased metabolic rate, mild bradycardia, delayed teeth eruption and skeletal abnormalities. Dysmorphic craniofacial features, such as macrocephaly, coarse facies, flattened nasal bridge, macroglossia, and thick lips can be present. Disease manifestations may vary from very mild to severe.
Identifier: ORPHA:566231
Parent terms: is a Syndrome of reduced sensitivity to thyroid hormone
